Organism: Homo sapiens
Source: Gene Ontology annotations
Aspect: molecular function
Evidence codes: IBA biological aspect of ancestor; IDA direct assay; IEA electronic annotation; IMP mutant phenotype; IPI physical interaction; ISS sequence or structural similarity; NAS non-traceable author statement; TAS traceable author statement

Genes annotated directly (26):
- APOE (apolipoprotein E): enables, IDA PMID:1530612; IPI with SORL1 PMID:17326667; NAS PMID:20005821; IDA PMID:210175; 2 more
- APBB3 (amyloid beta precursor protein binding family B member 3): enables, IPI with UniProtKB:G3V928 PMID:12153398
- MESD (mesoderm development LRP chaperone): enables, IBA; IEA
- HSP90B1 (heat shock protein 90 beta family member 1): enables, IDA PMID:15082773
- DAB2 (DAB adaptor protein 2): enables, IEA
- DNAJA1 (DnaJ heat shock protein family (Hsp40) member A1): enables, IDA PMID:15082773
- AP2A1 (adaptor related protein complex 2 subunit alpha 1): enables, IPI with LRP1 (has input amyloid-beta polypeptide 40; part of cellular response to amyloid-beta; occurs in brain endothelium) PMID:26005850
- SACS (sacsin molecular chaperone): enables, IDA PMID:15082773
- HSPG2 (heparan sulfate proteoglycan 2): enables, TAS PMID:21289173
- LRPAP1 (LDL receptor related protein associated protein 1): enables, IDA PMID:16263759; TAS PMID:21289173; IDA PMID:7774585; IEA; 1 more
- APBB1 (amyloid beta precursor protein binding family B member 1): enables, TAS PMID:12153398
- AP2M1 (adaptor related protein complex 2 subunit mu 1): enables, ISS; IEA
- LANCL1 (LanC like glutathione S-transferase 1): enables, IDA PMID:15082773
- DKK1 (dickkopf Wnt signaling pathway inhibitor 1): enables, IDA PMID:16263759
- PCSK9 (proprotein convertase subtilisin/kexin type 9): enables, IDA PMID:17080197; IPI with LDLR PMID:17452316; IPI with LDLR PMID:22081141; IPI with LDLR (part of negative regulation of receptor recycling) PMID:22848640; 1 more
- CLU (clusterin): enables, IPI with UniProtKB:C0HL13 (positively regulates receptor-mediated endocytosis) PMID:9228033; IPI with LRP2 (positively regulates receptor-mediated endocytosis) PMID:9228033
- APOA5 (apolipoprotein A5): enables, IPI with LRP1 PMID:17326667; IPI with SORL1 PMID:17326667
- APP (amyloid beta precursor protein): enables, ISS
- CRP (C-reactive protein): enables, IPI with UniProtKB:Q9TTK7 PMID:24141169
- PICALM (phosphatidylinositol binding clathrin assembly protein): enables, IPI with LRP1 (has input amyloid-beta polypeptide 40; part of cellular response to amyloid-beta; occurs in brain endothelium) PMID:26005850
- ANKRA2 (ankyrin repeat family A member 2): enables, IPI with UniProtKB:P98158 PMID:22649097
- APOB (apolipoprotein B): enables, IMP PMID:15797858; IMP PMID:2563166; IPI with TREM2 PMID:27477018; IBA
- SYT1 (synaptotagmin 1): enables, IDA PMID:15082773
- LDLRAP1: enables, IPI with LDLR PMID:12221107; IPI with UniProtKB:P98158 PMID:14528014
- SNX17 (sorting nexin 17): enables, IDA PMID:12169628
- CLTC (clathrin heavy chain): enables, IPI with LRP1 (has input amyloid-beta polypeptide 40; part of cellular response to amyloid-beta; occurs in brain endothelium) PMID:26005850

GO term: low-density lipoprotein particle receptor binding
Binding to a low-density lipoprotein receptor.
Identifier: GO:0050750
Synonyms: LDL receptor binding; low-density lipoprotein receptor binding
Parent terms: is a lipoprotein particle receptor binding
